# dUDP biosynthetic process

Organism: Danio rerio
Source: Gene Ontology annotations
Aspect: biological process
Evidence codes: IBA biological aspect of ancestor

The chemical reactions and pathways resulting in the formation of dUDP, deoxyuridine diphosphate (2'-deoxy-5'-uridylyl phosphate).

Genes annotated directly (2):
- dtymk (deoxythymidylate kinase (thymidylate kinase)): involved in, IBA
- cmpk2 (cytidine/uridine monophosphate kinase 2): involved in, IBA

Identifier: GO:0006227
Synonyms: dUDP anabolism; dUDP biosynthesis; dUDP formation; dUDP synthesis
Parent terms: is a deoxyribonucleoside diphosphate biosynthetic process; is a pyrimidine deoxyribonucleoside diphosphate biosynthetic process; is a pyrimidine deoxyribonucleotide biosynthetic process; is a dUDP metabolic process
